Organism: Homo sapiens
Source: Harmonizome dataset Pathway Commons Protein-Protein Interactions
Set type: interacting protein
Association: protein-protein associations from low-throughput or high-throughput protein-protein interaction data
Measurement: association by data aggregation

Genes (210):
ACIN1 ACSL3 ADNP AGPS AIFM1 AKAP8 AKAP8L AMBRA1 ANXA2 ATAD2 ATAD3A ATG2B ATP1A1 ATP2A2 ATP2A3 ATP5F1C ATXN3 BAG2 BAZ1B BCLAF1 BDH1 CAD CALU CANX CBFB
CCT3 CCT4 CDC37 CEBPZ CLPB COXFA4 CPT1A CUL2 CUL5 DCAF11 DDX20 DDX27 DHCR7 DICER1 DKC1 DNAJA1 DNAJA2 DNAJA3 DNAJB11 DNAJB6 DNAJB8 DNAJC10 DNTTIP2 EBNA1BP2 EGFR
ELOB ELOC ERBB2 ERLIN2 ERRFI1 ETV5 FBXO25 GCFC2 GCN1 GEMIN2 GEMIN4 GNB1 GNB2 GNB3 GNB4 GPS2 GRB2 H1-10 H3C2 HACD3 HDAC11 HDAC3 HEATR1 HHIP HJURP
HNRNPH2 HSD17B12 HSP90AA1 HSP90AB1 HSPA4 HSPA5 HSPA8 HTT HUWE1 IGF2BP3 IK IKZF1 KDELR2 KDM1A LRPPRC MAGED1 MAIP1 MAPK6 MCCC2 MDN1 MGST1 MLF1 MLF2 MSH6 MYCBP2
NCOR1 NDUFA10 NOP2 NOP56 NRF1 NUP133 NUP153 NUP85 NUP93 NUP98 OBI1 PAXBP1 PDCD11 PES1 PHB1 PHB2 PHIP PKDREJ PKP2 PML PNN POLR2A POLR2B PPAN PPP2CA
PPP2CB PPP2R1A PPP6R1 PPP6R3 PRKDC PRPF6 PSMA6 PSMD2 RB1 RBM12B-AS1 RBM14 RBM22 RBM28 RBM34 RCN1 RCN2 RCOR2 RHO RIF1 RNF7 RPS2 RPS27A RRP12 RUNX1 S100A14
S100A16 SEC16A SEC61A1 SF3A1 SF3B2 SGPL1 SLC25A1 SLC25A3 SLC25A42 SLC39A7 SLC3A2 SLIRP SMAD4 SMC1A SMC3 SMC4 SMN2 SNW1 SON SPTBN4 SRRM2 SSR1 STAG1 SUGT1 SYNE2
TBL1XR1 TFIP11 TFRC THEM6 THRAP3 TIMM21 TIMM50 TMEM33 TNFAIP2 TTC27 TTF2 TUFM UBA52 UBASH3B UBC UBQLN1 UBR5 UTP14A UTP18 UTP4 UTP6 VAPA VAPB WDR33 WDR36
WDR74 WRNIP1 XAB2 YBX2 YBX3 YLPM1 YWHAQ ZFR ZMYM2 ZNF326

Gene list: DNAJB2
DnaJ (Hsp40) homolog, subfamily B, member 2. This gene is almost exclusively expressed in the brain, mainly in the neuronal layers. It encodes a protein that shows sequence similarity to bacterial DnaJ protein and the yeast homologs. In bacteria, this protein is implicated in protein folding and protein complex dissociation. Alternatively spliced transcript variants encoding different isoforms have been described for this gene. [provided by RefSeq, Jul 2011] (NCBI Entrez Gene Database, 3300)
Link: http://www.ncbi.nlm.nih.gov/gene/3300
